neuron apoptotic process
Gallus gallus, Gene Ontology annotations

Any apoptotic process in a neuron, the basic cellular unit of nervous tissue. Each neuron consists of a body, an axon, and dendrites. Their purpose is to receive, conduct, and transmit impulses in the nervous system.

Identifier: GO:0051402
Synonyms: apoptosis of neuronal cells; apoptosis of neurons; neuron programmed cell death by apoptosis; neuronal cell apoptosis; neuronal cell programmed cell death by apoptosis; programmed cell death of neuronal cells by apoptosis
Parent terms: is a apoptotic process
Child terms with annotated genes: neuron intrinsic apoptotic signaling pathway in response to oxidative stress (2); motor neuron apoptotic process (4)
Aspect: biological process
Evidence codes: IBA biological aspect of ancestor; IEA electronic annotation; ISS sequence or structural similarity

Genes annotated directly (4):
- FAM162A (family with sequence similarity 162 member A): involved in, IBA; IEA
- GAPDH (glyceraldehyde-3-phosphate dehydrogenase): involved in, ISS
- MAP3K5 (mitogen-activated protein kinase kinase kinase 5): involved in, IBA; IEA
- TNFRSF21 (TNF receptor superfamily member 21): involved in, IBA; IEA

Genes annotated directly: involved in, IEA (7):
- SLC1A1 (solute carrier family 1 member 1)
- TRPC5 (transient receptor potential cation channel subfamily C member 5)
- ERBB3 (erb-b2 receptor tyrosine kinase 3)
- NPR2 (natriuretic peptide receptor 2)
- VPS54 (VPS54 subunit of GARP complex)
- NGFR (nerve growth factor receptor)
- ATN1 (atrophin 1)

Genes annotated directly: involved in, IBA (4):
- AATK (apoptosis associated tyrosine kinase)
- DIABLO (diablo IAP-binding mitochondrial protein)
- FAM162BL (family with sequence similarity 162 member B like)
- LONRF2 (LON peptidase N-terminal domain and ring finger 2)

Further genes annotated to more specific terms (4):
- A0A8V0XAB0
- NR3C1 (nuclear receptor subfamily 3 group C member 1)
- ATF2 (activating transcription factor 2)
- FAS (Fas cell surface death receptor)
